Organism: Homo sapiens
Source: Enrichr library DisGeNET
Set type: genes associated with a disease
Resource: https://www.disgenet.org

Genes (18):
- ACE (angiotensin I converting enzyme)
- AGT (angiotensinogen)
- BDKRB1 (bradykinin receptor B1)
- BDKRB2 (bradykinin receptor B2)
- EGLN1 (egl-9 family hypoxia inducible factor 1)
- EPAS1 (endothelial PAS domain protein 1)
- GABPA (GA binding protein transcription factor subunit alpha)
- GNB3 (G protein subunit beta 3)
- HIF1A (hypoxia inducible factor 1 subunit alpha)
- HIF1AN (hypoxia inducible factor 1 subunit alpha inhibitor)
- HSPA4 (heat shock protein family A (Hsp70) member 4)
- KNG1 (kininogen 1)
- MBP (myelin basic protein)
- NFE2L2 (NFE2 like bZIP transcription factor 2)
- SETD2 (SET domain containing 2, histone lysine methyltransferase)
- SMOX (spermine oxidase)
- TWIST2 (twist family bHLH transcription factor 2)
- VEGFA (vascular endothelial growth factor A)

Gene list: ABLEPHARON-MACROSTOMIA SYNDROME
